Organism: Homo sapiens
Source: Enrichr library Rummagene signatures
Set type: gene sets mined from supplementary tables of open-access papers
Resource: https://rummagene.com/

Labelled down (68):
LGMN CD4 HSPA1L KIR3DL1 HLA-DMA CIITA CALR HSP90AA1 NFYB CTSS KIR2DL2 CTSB NFYC PSME2 KIR2DL5A KIR2DS4 HSPA2 KIR2DL4 TAP1 KLRC1 CD8A IFI30 KIR3DS1 RFXAP HSPA4
KIR2DP1 KIR2DL5B IFNG TAP2 HLA-DMB B2M HLA-DQA2 HLA-DOA RFXANK HSPA5 CTSV HSP90AB1 KIR3DL2 HLA-DRA KIR3DL3 CREB1 KLRD1 HLA-DRB4 KIR2DL3 KIR2DS2 HLA-DOB CTSL KIR2DS1 KIR2DS3 PSME1
TNF CD74 RFX5 HSP90AB3P NFYA CANX PSME3 KIR3DP1 HLA-DRB5 KIR2DS5 HLA-DRB3 HSP90AA4P PDIA3 HLA-DRB1 TAPBP KIR2DL1 KLRC4 HLA-DQA1

Gene set: PMC4496176-oncotarget-06-8687-s002.xls-breast down-regulated-Unnamed 107
Study: PMC4496176
